corticotropin-releasing hormone binding
Bos taurus, Gene Ontology annotations

Binding to corticotropin-releasing hormone, a polypeptide hormone involved in the stress response. It is released by the hypothalamus and stimulates the release of corticotropin by the anterior pituitary gland.

Identifier: GO:0051424
Synonyms: corticoliberin binding; corticotropin-releasing factor binding; CRF binding; CRH binding
Parent terms: is a peptide hormone binding
Aspect: molecular function
Evidence codes: IEA electronic annotation

Genes annotated directly (1):
- CRHBP (corticotropin releasing hormone binding protein): enables, IEA
